# ginsenoside M1

Organism: Homo sapiens
Source: Harmonizome dataset CTD Gene-Chemical Interactions
Set type: chemical
Association: gene-chemical associations by manual literature curation
Measurement: association by literature curation

Genes (15):
- CXCL8 (C-X-C motif chemokine ligand 8)
- CXCR1 (C-X-C motif chemokine receptor 1)
- ICAM1 (intercellular adhesion molecule 1)
- ITGA4 (integrin subunit alpha 4)
- ITGAL (integrin subunit alpha L)
- ITGB1 (integrin subunit beta 1)
- ITGB2 (integrin subunit beta 2)
- MMP9 (matrix metallopeptidase 9)
- NFKB1 (nuclear factor kappa B subunit 1)
- NOS2 (nitric oxide synthase 2)
- PTGS2 (prostaglandin-endoperoxide synthase 2)
- RELA (RELA proto-oncogene, NF-kB subunit)
- SELE (selectin E)
- TNF (tumor necrosis factor)
- VCAM1 (vascular cell adhesion molecule 1)

Link: http://ctdbase.org/detail.go?type=chem&acc=C112772
